cell-substrate junction organization
Rattus norvegicus, Gene Ontology annotations

A process that is carried out at the cellular level which results in the assembly, arrangement of constituent parts, or disassembly of a cell-substrate junction. A cell-substrate junction is a specialized region of connection between a cell and the extracellular matrix.

Identifier: GO:0150115
Parent terms: is a cell junction organization
Child terms with annotated genes: cell-substrate junction assembly (43); cell-substrate junction disassembly (2)
Aspect: biological process
Evidence codes: IDA direct assay

Genes annotated directly (1):
- Rab8b (RAB8B, member RAS oncogene family): involved in, IDA PMID:12639940

Further genes annotated to more specific terms (44):
Coro2b, Tesk2, Col17a1, Tln1, Bcl2, Rcc2, Pxn, Dst, Prickle1, Pdpk1, Ajuba, Lama3, Cttn, Taok2, Dlc1, Actn1, Tspan11, Src, Pip5k1a, Ptprk, Itgb3, Ston1, Peak1, Thsd1, Itga5,
Arhgap6, Itga2, Fn1, Fermt2, Rhpn1, Whamm, Plec, Ptk2b, Sorbs1, Thy1, Bcr, Tns1, Actn3, Actn2, Itgb4, Rhod, Cdh11, Lamc1, Cgnl1
